Transcription factor: mab-3 (Protein male abnormal 3)
Species: Caenorhabditis elegans
Database: TFLink, small- and large-scale evidence

Targets (2):
- ref-1 (Regulator of fusion ref-1)
- vit-2 (Vitellogenin-2)
